Organism: Homo sapiens
Source: Harmonizome dataset HMDB Metabolites of Enzymes
Set type: metabolite
Association: protein-metabolite associations by manual literature curation
Measurement: association by literature curation

Genes (34):
LIPG, CETP, P4HB, PNLIPRP2, PLB1, PNPLA4, APOA5, APOE, LIPE, CES1, MGLL, APOC3, CPT1B, MOGAT1, DGAT2, LIPF, CPT2, DGAT1, LPL, APOB, APOA1, CD36, CPT1A, MOGAT2, PNLIP,
LIPC, APOA4, MTTP, PNPLA3, PNLIPRP1, LIPA, CEL, SLC27A1, MOGAT3

Set: TG(15:0/18:4(6Z,9Z,12Z,15Z)/18:4(6Z,9Z,12Z,15Z))
Link: http://www.hmdb.ca/metabolites/HMDB43679
